Organism: Mus musculus
Source: miEAA, miRBase Seed family mature

microRNAs (6):
- mmu-miR-34a-5p
- mmu-miR-34b-5p
- mmu-miR-34c-5p
- mmu-miR-449a-5p
- mmu-miR-449b
- mmu-miR-449c-5p

microRNA set: GGCAGUG
